Organism: Homo sapiens
Source: KEA3, GTEx.coexp library
Content: genes co-expressed with the kinase across GTEx samples

Co-expressed genes (300):
OAZ3, KHDRBS3, BPIFA3, FAM186B, SMCP, KLHDC9, TEKT3, KLHL10, HEATR4, MEX3B, TEX38, CEP85L, PLCZ1, SAXO1, LYZL2, LRRC73, GTSF1L, PTDSS2, IPO5, ZNF546, LCA5L, ERICH2, SEPTIN12, SPATA46, TNP1,
CCDC87, SNAPC3, SMKR1, LYZL1, TBC1D21, CCIN, SRPK2, AK9, BOD1L2, TMCO5A, PGK2, RNF148, SPATA4, DNAJC27, CCDC91, SYCE1, DNAJC18, MISFA, PCM1, CDKL3, PIH1D2, MROH7, TTLL5, PROCA1, LRTOMT,
TRIML1, LINC02175, CUL1, ZC3H11D, BRDT, PIAS2, TSKS, ZNRF4, IRGC, LRRC27, MKRN2, INCA1, C16orf96, ADAM29, CCDC62, CFAP97D1, MIR3976HG, PACRGL, CSMD2-AS1, EFCAB5, ZFP91, SPATA17, CFAP206, ABHD1, RGSL1,
FAM229B, DDX20, MARCHF11, MLF1, FIMP1, CHCT1, TBX18-AS1, YPEL1, GARIN3, ABCA17P, SOHLH2, SPATA16, AKAP3, TSBP1, LNP1, LINC00347, DRC10, CCDC7, SPESP1, CCNY, DDI1, PPM1E, CCDC136, FSCB, AURKC,
DDX25, STKLD1, AGBL3, LARGE-AS1, GARIN5A, COPRS, DNAJC5B, CIMIP4, PRSS54, C16orf82, RNF133, CCDC83, VWA3B, TDRKH, REC114, CCDC27, SAMD4A, FAM221B, EQTN, ADAD1, SSX2IP, DCC, TLCD3B, CCDC158, GPR135,
DYRK4, ZFHX2, DCUN1D1, ACSBG2, UBL4B, GKAP1, PRC1-AS1, CCER1, ST7-OT4, SPACA7, SRSF12, NT5C1B, EIF4G3, FAM81B, RFPL3S, ACTRT2, MROH2B, BOLL, LINC01304, SENP2, CCDC171, GALNTL5, C20orf141, CCDC197, GARIN2,
GSG1, PAPOLB, TPD52L3, EPHA6, FNDC8, TSPYL5, ATP1A4, BSN-DT, RGS22, TEX55, TPPP2, GAPDHS, DEUP1, SUN3, PLAAT1, LEMD1, PHF7, TCP10L, CSRNP2, CCSER2, TEX35, ZBTB20, OSCP1, FAM228A, KLHDC3,
DBIL5P, FAM217A, NDUFV2-AS1, EIF4ENIF1, DRC5, LIAT1, IQUB, TBPL1, C2orf42, IGSF11-AS1, ASB17, TXNDC2, RAB11FIP5, SPACA1, AARSD1, TMCO2, LINC00635, ROCK1P1, FSCN3, TEX29, TMEM270, TTC29, GARIN5B, UBQLN3, SOX30,
SPATA31F1, GRK4, SPATA31G1, EFCAB6, CABLES2, KIF2B, TEX26, CCDC185, HMGB4, MEIOC, FBXO24, SPATA19, STPG1, CIBAR1, CCDC116, SSMEM1, CCDC180, ALMS1, ZNF569, TCP11, CRACD, LYZL4, CATSPERE, TSGA13, GLIPR1L2,
ACRV1, CCDC89, SPDYA, ODF1, DAB1-AS1, ZNF793-AS1, MCMDC2, CFAP184, TULP2, HIRIP3, ADAM21, HSPA1L, MORF4L1, CABYR, ZNF233, BTG4, DRG1, TRIM36, LINC00927, ODAD4, SPATA7, MAEL, SPATA24, CCT8L2, ACTL7A,
RNF38, CT62, TTLL13, TEX56P, QRICH2, CATSPERT, GK2, GARIN1B, ODF2, MROH8, IQCF1, CLPB, CIMAP1D, PDZD9, PRSS55, SLC22A14, IQCF3, SPATS1, PHACTR2-AS1, FANCD2OS, TBATA, CRISP2, PPM1J, ZFAND4, NKAPL,
C10orf62, IFT22, SPPL2C, CCDC63, SPATA3, DNAJC5G, PAFAH1B1, PDCL2, AMZ2, DYNC2I1, MROH5, PIPSL, CATSPER4, NEK10, NOS2P3, MOV10L1, CATSPER3, FAM220A, ADAM32, CFAP53, CCDC121, MFF, CCDC196, PPP1R2B, CALR3

Kinase: TTBK2 (tau tubulin kinase 2)
